# WAY-296991

Organism: Homo sapiens
Source: Probes & Drugs

Targets (5):
- KMT2A (lysine methyltransferase 2A): biochemical pActivity 5.1
- MEN1 (menin 1): biochemical pActivity 5.1
- NPC1 (NPC intracellular cholesterol transporter 1): biochemical pActivity 5.25
- RAB9A (RAB9A, member RAS oncogene family): biochemical pActivity 5.6
- RORC (RAR related orphan receptor C): biochemical pActivity 4.82
